Relations of Homo sapiens CCR4 in MSigDB transcription factor motif sets, through Pathway Commons

CCR4 has its expression controlled by ETS2; STAT1.